# STAT3 (part 3 of 4)

Organism: Homo sapiens
Source: Harmonizome dataset ENCODE Transcription Factor Targets
Set type: transcription factor
Association: target gene-transcription factor associations by binding of transcription factor near transcription start site of gene
Measurement: transcription factor DNA-binding by ChIP-seq

signal transducer and activator of transcription 3 (acute-phase response factor). The protein encoded by this gene is a member of the STAT protein family. In response to cytokines and growth factors, STAT family members are phosphorylated by the receptor associated kinases, and then form homo- or heterodimers that translocate to the cell nucleus where they act as transcription activators. This protein is activated through phosphorylation in response to various cytokines and growth factors including IFNs, EGF, IL5, IL6, HGF, LIF and BMP2. This protein mediates the expression of a variety of genes in response to cell stimuli, and thus plays a key role in many cellular processes such as cell growth and apoptosis. The small GTPase Rac1 has been shown to bind and regulate the activity of this protein. PIAS3 protein is a specific inhibitor of this protein. Three alternatively spliced transcript variants encoding distinct isoforms have been described. [provided by RefSeq, Jul 2008] (NCBI Entrez Gene Database, 6774)

Genes, continued:
EIF3J, FAM171A1, PPP5C, PLSCR1, PDZK1IP1, UTP25, NIPAL2, PIH1D2, KRT5, S100A7P3, RSPH6A, KANSL2, ANAPC1, CDC73, ATP8A1, CEP76, NALF2, GDAP2, KIR2DL1, LRRTM4, MMP10, PABPC4L, HSD17B11, GALR2, MEF2B,
HEMK1, ITGA3, PMF1-BGLAP, C15orf40, KBTBD6, PAM16, CDK2AP1, CTSF, ARMH3, CDYL, TMT1A, BRMS1, EGOT, C12orf71, S100A14, MIR3928, SLC23A2, KLHL4, ANLN, CUEDC1, CLINT1, NDUFAB1, LANCL2, OR2A5, SDC1,
GALNT18, LOC256880, KRTAP23-1, GHR, CA5BP1, PMS1, RNF152, MIR10A, LZTFL1, ARHGAP15, NIN, PLEKHA8P1, NME1, ERP44, ART1, CLEC4A, MCRIP2, ILF2, PRDM2, IFNAR2, FITM2, IRF2BPL, EMC1, CXCL16, PAQR7,
ENDOU, RIMOC1, ATP5MC2, MIR4739, PDCL, MDK, HNRNPH1, OR52A5, SETDB2, MIR195, GMDS, DELE1, KIF2B, RPS27, NT5C, MIR3120, RIC8A, RDM1, ASTN2, PPP1CB, MIR4486, KRTAP6-3, SGPL1, DNAJC9, DENND1A,
NEURL4, POLR2C, PSMD12, SCN2B, LEMD1, PTBP1, MIR301A, PABIR2, HMGXB3, LOC285629, RPL21P28, N4BP2L1, HDGFL3, OR4D11, LINC02870, CANX, PRR4, DENND5A, ATOSA, MRPL28, MAP1S, HYKK, LINC01816, CHEK2, POLR2K,
MALSU1, IFNGR2, SLC25A51P1, PM20D2, IL18BP, KCTD3, LYPD3, MIR33B, DAGLB, SLC13A3, PREB, ATP6V1G3, MTERF2, PAN3, DBP, SLC35E4, OVCH1, RB1, KCTD11, CRIPAK, ASAH2B, PRR7, SLC35D1, CNPY2, SH3BP2,
MYO1C, EIF1B, IPPK, DDX21, DBF4B, LOC100289673, PLAC4, DUSP2, ADIPOR2, COPS6, CDC42EP5, ADAMTS3, ARHGAP42, MIR4469, NAXD, S100A16, EI24, DOC2B, MT1E, MIR676, SDHAF4, OSBPL3, APOE, COX6B1, MGC27382,
CPSF4, ATRX, SHLD2, PGC, DEF6, CXXC4, DPP3, BTBD7, COPS4, PKIG, DQX1, MEN1, RFX2, PTPN12, BMPR2, CDK6, EXPH5, SLC4A11, NFE2L1, KIF11, CFAP418, CLK2, HSPA4L, RPL34, APEX1,
MIR320B1, SLC17A4, CRIP2, KLHDC8A, NDNF, RNPC3, NDUFA1, SLC71A2, ABHD14B, LCE3D, NAF1, PTAFR, KCTD4, SH3YL1, GTPBP3, MIX23, BNIP3, CADM4, NIPBL, DTL, NME2, MRPL36, BLMH, CNST, OAZ1,
AK4, MUC7, LIN9, PPEF2, PBRM1, LOC728752, PIM3, RELB, FBXL14, PIEZO2, IL13RA2, MAP4K5, GLDN, RHOT2, FZD8, LRRC41, CCL3, MYO5C, DUSP6, CHPF, HSPA14, PUM1, PATJ, SCAND2P, CCN1,
ANKRD36, CNTN1, PLAUR, PTPRE, LRTOMT, PLPP3, MTCH1, DNMBP-AS1, HILPDA, INTS3, ALDH1L1, CYP7A1, ZNF875, JMJD7-PLA2G4B, S100A4, DYNC2H1, ADNP2, COG8, INTS15, CYP4B1, HGS, HHIPL2, MIR21, ARHGEF10, FABP5,
BDKRB2, AFP, LINC00161, LOC151475, HOXA3, DDO, SESTD1, ERVFRD-1, MTERF3, MIR27B, NDUFC1, SAXO2, AMBRA1, C11orf16, PDGFRA, SLC26A9, PLA2G3, NENF, ESRRB, PCDHB8, CNDP2, PEX14, MIR4510, EIF3M, KNL1,
RPS26P11, ACTL6A, ANKRD16, SLC5A8, DNAAF11, ACOT9, HROB, FNTA, HPCA, FAM76B, RIT1, MAGOH, SGSM3, GRWD1, AOX1, CREB5, AP1G1, COL1A2, KCTD10, PLEKHA5, OGDHL, LOC100506178, CCDC88C, SLC46A1, IL18,
MIR641, CCDC43, LIX1L, SH3RF1, ABHD18, ODAD3, BTBD1, OSBPL8, PARD3, CT83, MIR4710, ENAM, EXOSC5, GOSR2, GDE1, MINPP1, HAS2, CDCA7L, BATF, HPGD, LENEP, MIR645, PHOSPHO2, ARL4A, INSIG1,
GSR, MIR4669, ARID1A, ANK3, CHST12, COX7A2, ABR, MIR508, ERP29, LINC00851, FTHL17, ERG, NRSN2, IKBKE, GABRB2, LOX, MIR30A, MIR23A, RSRP1, CIRBP, MRFAP1, MED28, CACHD1, PPA2, PSKH1,
AMY2B, NR1H2, SGSM2, SLC50A1, SLBP, AASDHPPT, ESPNP, PVT1, AKR1B15, C3orf52, PTPRG, CFL2, RBM4B, ELF5, SF3A1, MED21, FAM13C, ITM2B, PIGY, ESYT3, ART5, OGG1, CLCN7, LOXL3, MIR146B,
RNASE6, NDRG1, OR2T8, RANBP2, CPT2, FASTKD2, ANKEF1, ARAP2, NCDN, ELOF1, FBXO38, OR13J1, MZT2A, P2RX4, C4orf51, CDH3, HOXA9, KDM2A, ANKRD33, MIR626, H2BC1, RCE1, FOXC2, INO80D, IDS,
MIR4320, HCFC1R1, PCDHAC1, MRTFB, COL6A5, HTR3A, GCNT3, CRYGA, MIR3687-1, PMFBP1, MIR214, AAMDC, PROC, ABCA7, BBOX1, LINC00474, PPP1R8, PSORS1C2, POM121, ACE, NCF4, GTF2H1, LSM4, PPP1R27, NMB,
ALKBH2, NOS1AP, OR5J2, PARP6, EXO5, PLET1, ANKRD36B, ACVR1, MYBPC2, IRF9, B2M, ERCC5, SLC35A3, RGS2, BTG4, MIR487B, MIR3679, LOC647323, POLG2, MIR24-1, HBB, BABAM2, GPR87, TMEM268, ADH4,
PALS2, LILRA2, PTPN21, HECW1, NKIRAS1, CDC14A, GSS, MGME1, EIF4EBP2, OR9G4, FGF14-IT1, ADGRL1, PXN, ACTN1, LRRC25, GULP1, MAPKAP1, MTCP1, MIR4769, AP4M1, CTBP2, NPAS4, METTL26, PDCD2, ITM2A,
GJD2, MARF1, AGO4, MIR4664, HTATIP2, CAPZA1, C17orf67, RMND1, APOL1, LACTB2, KIF13B, RPAIN, CFAP73, FTX, KRT42P, CYP39A1, CC2D2B, HNRNPUL1, DGKZ, HBS1L, KDM6A, CWF19L2, OGFOD1, NEU1, GABARAP,
FAAP100, MIR30C2, MRPL50, NNAT, KCNK15, EIF3K, MIR1178, ARL6IP1, INSL4, DUSP21, PSMA4, CYCS, CRTC2, GGTA1P, H1-9P, RXFP1, SLC38A2, PSAT1, CTDSPL, S1PR1, CLGN, FZD6, ITGB2, PNPLA8, PFN2,
MCM8, MPLKIP, GAS2L3, MIR549A, RAMAC, DKFZP586I1420, NOM1, AHCYL1, KRTAP9-9, SLC39A6, RBM42, SH2B2, FDXACB1, DAW1, RHBDL2, RPF2, RPN1, PBK, RPL11, HP1BP3, SF3A3, MIR19A, LIG4, GANAB, LOC440028,
APOBEC4, CDC42EP2, OCLM, SLC38A1, MICOS13, CD276, FPGT, OR10A6, IP6K2, RPL37A, DENND6A, CREBZF, C2CD2, PNMA1, KRTAP13-2, MORC3, LYG2, NPM1, OSBP, GAREM1, HCG18, N4BP2, MIR4666A, WDCP, CLUH,
EGR2, LOC100379224, ATP2C1, CXCL5, ESRP2, CCDC28B, CYB5A, GLB1L3, AKAP4, LEPR, CXorf58, GJA10, IRX1, MIR3661, GHDC, G6PD, MAP3K7CL, LAPTM4B, CDH1, RING1, DDX28, FRS3, GIN1, MIR3688-1, AAMP,
SERPINB6, DYSF, PHB1, AGAP7P, FAM234A, CLSPN, MLLT11, ITGA2, MIR302B, PRMT5, ATP5PD, QTRT2, FTCDNL1, GMPS, CALHM5, ENOX2, DGCR8, KRT77, LIPI, NCKAP5, KLF6, SLC4A9, FBXW11, PSIP1, RPS19,
MARCKS, LOC100288123, MYL12B, NOTCH2, DHRS3, FAM66B, RNU11, ENTPD4, PICK1, LOC100289495, DMAC2, MFNG, RPL35A, SETD3, MIR3660, LOC100506314, SIRT7, PLEK, PSRC1, ESYT2, GARIN4, KIF18A, IQCH, CPAP, HR,
COL8A1, ERGIC1, SENP3-EIF4A1, CFAP43, BZW2, AKR1C2, HEATR1, SIT1, NAALAD2, AIFM1, LRRCC1, SAMD14, MORC2-AS1, ARHGEF37, KLHL30, PITRM1, CEP70, ANK2, PIP5KL1, LOC644656, NOXO1, LOC100506474, GABRG2, CYTH3, ADORA2B,
RP1, LOC100507501, FERMT3, EIF3G, DSN1, MIEF1, SEH1L, FBXO8, LTBP2, DCTN5, CCDC25, FAM120A, GABRG1, NIPA1, LOC100506321, COX20, MIR4644, HSD17B7, PRORP, KLHDC8B, CWF19L1, PAXBP1-AS1, NRON, CSTF1, KCNK2,
LRG1, MPZL3, MUC1, MIR614, NFX1, LOC440173, SBK3, BMP5, EYA1, FAM133B, SFR1, ASB16-AS1, ITPR3, BRI3BP, BCL2L2, AIF1L, FLT3, CRCP, ARMC12, KLHL38, EIF4H, CSDE1, ANKRD20A5P, MIR504, CCDC121,
RNH1, LINS1, B3GNT4, COX16, LOC113230, PGPEP1, FRMD6, RS1, POLI, SLAMF9, LYZL2, C1orf226, RNF7, HMGCR, FANCG, IGFLR1, ITGA6, DPAGT1, CHCHD7, MOK, CAPN14, PA2G4P4, LOC91450, KMT2A, RAB33B,
SEMA4A, BDP1, OR51T1, GHRH, SCGB1D2, PDE12, HJURP, HERPUD1, FOXM1, CCDC90B, NAPSB, RPS27A, ADAMTS5, RAB18, P3H2, IAPP, SLC14A2, FGD2, HMBS, ODAPH, MAN2A1, RABEPK, HSBP1L1, MIR561, LINC03033,
SAMD4A, MNDA, MED26, SKIDA1, RNF19B, NRTN, SEMA3C, H2AC16, GJD4, IDUA, ZNG1E, NRAD1, RNASEK, DEGS1, CP, RPS11, DDX42, BLCAP, PROP1, MBD6, EOLA1, ATXN1L, DAZAP2, RSKR, KATNA1,
RCOR3, NEAT1, MIR3680-1, ITGB3BP, GBF1, MOV10, GNRH2, MOS, RPL36A, ABHD8, ECHDC1, PRL, RGMA, CGGBP1, DUSP9, SEMA6C, ELOVL1, CPD, RNF2, CC2D1B, DKK4, CIMAP1C, ATAD3A, BSCL2, MIR3130-2,
SLC25A5, IRAG2, GTF2H3, ANKS3, LOC100128361, IL27, AVL9, OR3A4P, C5orf63, DNM3, H1-3, FABP5P3, ARL5B, ABCC2, PACS1, EIF3A, PRR34, GNAI3, PLSCR4, CELSR3, ACD, MIR1293, OR5H1, MACF1, AMMECR1L,
SH2D2A, NBAS, CETN3, RNF44, CHDH, MRPL21, ABCC1, OR4D6, FBXW8, FBXO28, NEDD8-MDP1, ANKRD39, IL17F, DLAT, DISP2, DYNLRB2, DDX10, ARG2, GARS1, LOC643733, PKM, CD40, FCSK, BBX, NHSL1-AS1,
DNAI7, GPX2, SEC16A, OSM, PIMREG, KCNIP4-IT1, ID3, CAP1, SH2D4A, NOP2, PCMTD1, SLC5A3, NRG2, MIR381, OR5AK4P, H2BC3, PAICS, OR51D1, GALNT4, MARCHF6, C6orf52, LY86, OPHN1, CYB561D2, OR2D3,
H3C13, ABCA3, APOA1, ARPP19, GFPT1, KIAA0586, ATP5MJ, ERC1, MPC2, EEPD1, SEC11A, RAB11FIP1, MIR302A, AK9, RPL22, CHRNE, DSCAM, RPA2, CATSPERD, CDCA5, MRPL53, EXOC5, P2RX7, ZNG1C, MIR4322,
GSTP1, CAVIN1, EPB41L5, LOC100129361, MLF1, MIR1291, ARFGAP1, CEP57, CDC42BPA, ICA1, CITED4, RTKN2, POLR2E, SIPA1L3, ABCD2, PALMD, EHD3, SEC61G, MRPL10, PARL, NEDD8, MIR1288, MIR4727, RASAL3, C6orf62,
OR2T1, RPL32, MSR1, PFDN1, PAAF1, CCSAP, PRMT9, PCDHB15, RNF187, PHF8, ANG, OR51I1, ADD1, SASS6, EPN1, MIR4490, GPR151, ALG10B, EIF4G3, MOB1A, LOC100288846, AGR3, CKS1B, REPS2, COA7,
C10orf67, NIM1K, BTN2A1, ERCC6L2, MTHFD1L, GABRR3, RNF19A, E2F8, SLC17A6, LOC731424, MIR2054, ATF6, GTF3C5, PIK3C2G, PET117, SERPINB3, RNF40, MIR4734, RAC1, KCTD8, MED22, ENC1, SEC23IP, IFFO1, LOC100131347,
SGPP1, ADHFE1, CASTOR1, AK3, NOL8, GON7, CLDND1, LPGAT1, PSAPL1, CHST11, ALG13, CRISP1, RNASE10, ACOX2, FOXO1, KRTAP20-3, BSN-DT, LOC100270804, PRADC1, RNF139, LINC00112, MAD2L1BP, ITLN2, PPP1R3E, NOX4,
KLRF1, MTMR4, PHF6, PSMD5, SLC44A1, HSPE1, CDK5RAP2, MIR23AHG, SLC25A26, NEK8, LMAN1, PLEKHN1, ASL, P2RX1, DHX15, ATP1B2, LSM6, C19orf53, GALNTL5, AURKAIP1, PTPN9, AAK1, PIK3R3, PCNX4, LRRC72,
SLC25A16, POLR1C, ADH1B, MAPT, MRPL30, FOSL1, OR9G9, CASC2, PRR12, CCDC169, TENT4A, MCMBP, NKX6-1, PPP1R3F, RPL18, CASKIN2, FLACC1, CPS1, PLEKHF1, CPQ, DDX54, CRH, MBIP, ATMIN, OTUD4,
SF3B4, LENG9, PAK6, PAK1, DAOA, JAML, LOC100126784, KLHL10, AP1S2, PGAP3, ZNG1A, HOMEZ, CCDC124, MTFR2, C21orf91-OT1, DGCR6L, ACYP1, HMGN1, BRAT1, PHLPP1, ESAM, MIR4637, MIR623, LYN, HEXIM2,
OLAH, ITGA1, RBM46, SLC25A43, LHPP, CENPK, RBM5, NR1D1, DIS3L2, DNAJC13, CCER1, EDEM1, INSYN2B, EIF2B1, CEP97, NDUFA11, POLR2L, ABCB7, KANK1, RHBDD3, CYP7B1, CSTPP1, MIR933, HAUS5, LOC400927,
RPAP2, RNF34, MIGA2, F9, FMC1, HEPH, RAB39A, SGMS1, MAP3K3, PMEL, IL10, CCBE1, PGBD4, FAM229B, C1orf35, LITAF, DVL1, PDS5A, NSFL1C, L2HGDH, POLE3, IL24, TLCD3A, CYTH4, LDLRAD3,
HYMAI, B4GALT4, LINC00862, EIF2A, KRTAP11-1, CCDC167, SDCCAG8, CALCOCO2, PDIA3P1, ESPL1, MIR3936HG, RPE, F2RL2, SLC26A5, AGER, EXTL3, H1-2, LCE1C, MIR4301, PSME4, RAB3GAP1, CHERP, RPS6KL1, PBLD, GOT1,
CCR3, PTCD1, CRAMP1, MYD88, C4orf46, PLPPR4, NBR1, CXXC1, PSMC3IP, CECR7, POLK, PGAM1, LSMEM1, HSP90AB1, DNAH9, CTNNB1, POLA2, GASK1A, SLC75A1, FOXN1, ABCD4, ELOVL6, FGFRL1, NCALD, MYBPH,
RAB3IL1, MTRNR2L1, PI4K2A, RAB21, RND2, CCDC88A, RHBDD1, SLF2, CCT2, OR4P4, PRSS23, CBR1, RPL21P44, BLNK, DUSP10, PSMB5, PTTG1IP, RTL10, GTF2F1, ATP1A1-AS1, DDOST, CD53, AHI1-DT, RPP40, VEGFD,
ADH5, LOC375196, PIAS1, KATNBL1, ESPNL, DENND3, LINC00173, NOL3, ARHGEF28, MAD1L1, SLC16A5, DNAJC25, LINC00254, ERLIN2, OTUD5, SERPINB13, SNHG32, H2BC12, CYTL1, MAGI3, MEMO1, SETD2, MIB1, LOC100130331, RMP64,
AFF1, KRTAP19-5, LOC100129345, CFAP20, IQGAP3, CGRRF1, HIPK2, RBM17, CRYGN, EIF5A, GPR156, LINC00467, ANP32A, C1QTNF1, ITGAL, CPEB2, ATXN7L3, MGAM, CEP170, MIR2052, RAB9A, CEP68, CHIC2, ETFA, SLC31A1,
LTA4H, CORO1C, NR2C2, SLC6A9, PMPCA, DDX6, MIR4781, ARGLU1, APBB3, KRT17, NOSIP, ASPA, MID1IP1, HARBI1, ETV6, CKAP4, BRCA1, BLVRB, GSK3A, SLC35E3, SLAIN2, IL31RA, MDM4, MYPN, RAD51,
CEP85L, OR2A25, CMSS1, POR, H3P6, PRG2, GJA1, SENP5, HOXD11, RACGAP1, FAM135A, FDX2, MRPL44, OSGEPL1, IL33, ORC3, CFAP36, BICRA, BBOF1, MIR514B, NUSAP1, ERCC4, PRPSAP2, BACC1, LPIN2,
ACAP1, IPO7, OR2T11, ARHGEF17, ATP2A3, IQCF1, LOC440600, MAGIX, KLF11, PDE1A, CAMK4, GATA6, AKTIP, MB21D2, MFSD11, FOCAD, CAPN8, NEK7, FRMD6-AS1, MIR638, MEAF6, ITGB8, LOC643770, SENP8, NDUFAF4,
MAVS, MRPL39, KRTAP4-6, CSGALNACT1, RPS6, ESRG, ADAMTS16, CCDC122, DDX1, OCLN, EYS, CCDC198, FERMT2, JRK, LETM1, PSMG4, KLHL23, ALCAM, RPP25L, NKAIN2, CADM3, APOL2, OAS3, MINDY3, FMR1,
DDX39B, C1orf122, MMP16, MAPKAPK5-AS1, INHA, GLO1, BMP10, SLC12A2, DLG5, PDK2, H4C8, FANCL, IL2RB, POLD4, FOXJ2, SDHD, GDI2, HIVEP2, MIR103B2, SLC39A9, IL1A, CTSC, AGPAT3, CAD, IGF1R,
DCTN1, NAA50, ADM2, DEFB132, SERPINA1, ATP6V0C, ACACA, MIR548F2, L3HYPDH, INTS7, C22orf46P, PGK1, OTUD6B, NAALADL2, SAP30, BRK1, DNAJC6, HARS1, GAPT, HDX, AKIRIN2, NDC1, MINDY1, RAB1A, PIK3CB,
RRP15, CDKN1A, SLC22A15, DMWD, MAPKAPK3, SIRPB2, LOC100507462, NUP210L, LINC00265, ATP5F1B, FGGY, PCIF1, PARP11, SFI1, MAPK15, CSNK1A1, SLC35G2, GNAI2, EFCAB14, NT5DC2, GATC, FAM217B, NDUFS8, ARID4B, PPRC1,
FER, ADO, FICD, DNASE2, CISD2, ESR1, POU6F2, MIR103B1, CMKLR1, PRSS27, C5AR2, OR13G1, RHOJ, ANKRD46, CDS1, FTH1, ELL, H2AC12, MIR99A, MIR3943, NAPRT, NANOS1, LOC100131289, RETNLB, CCDC150,
RGL2, DHH, ADGRE5, INO80B, MIR1204, DPP4, OR6C70, YWHAH-AS1, LAYN, MFAP3, OR52W1, COX10, ABRA, MIR936, GCKR, MAP2K1, OR2L8, CNTN3, PDGFA, MFN1, FIG4, PLIN2, PHB2, NFYA, MMUT,
FLAD1, RNF222, HERC1, GOLGA5, ALKBH1, DMPK, NACA, PIGO, CDK13, PTGDR, LOH12CR2, BCL10, GPATCH2, SGCB, RTKN, PADI6, PIAS4, GUCA1C, CRB3, IMMP1L, ARHGEF11, DESI1, LIMCH1, SLC36A2, MCEMP1,
PLEKHA1, POLR3G, LOC100287015, ANGPTL4, MIR4522, MREG, APP, HCG11, LOC339807, CLEC7A, PDCD4, SACK1E, KRIT1, ETFRF1, IRAK2, LOC653486, NUTF2, NUDT17, FAM241A, PRMT2IP, LRRK1, ATAD2, MLH3, CHML, LINC00472,
EEF1A1, PTCD2, MGST2, TIMCC, IFT140, HAUS8, SCN3B, VCF1, SDHAF2, CYREN, PIP4K2C, ISG20, CREB3L4, RWDD4, P2RY13, COA1, MRPS5, OR8K1, EHMT1, KHNYN, MET, CWC22, SEMA6B, PTK2B, CPNE1,
LANCL1, RUSF1, KIF15, LPP, PTGES3, COL7A1, SIAH3, ING1, MMP20, RFFL, MELTF, METAP1, PEBP1, GUCD1, DMAC2L, ADAMTSL3, FAM131A, CHMP2B, PDE8A, HES7, DARS1, ABCE1, PCDHGA9, HSPD1, GPN2,
COQ4, MIR181A2, CENPL, METAP2, MYL10, TSLIG2, OPA3, OR7G3, MARCHF5, ERG28, GARIN2, WASHC4, GALNT2, CCDC157, SACK1D, EEIG2, NIBAN3, ATP5PF, MIR1248, BCL9L, NCR2, ATP2C2, AQP7, MARCKSL1, MIR4281,
SEPHS1, PRKAR2A, FOLR3, DDX47, R3HDM4, MIR4513, RDH5, OGFOD2, NDUFA12, ADRA1B, HNRNPAB, PDE2A, PPBPP2, H3C10, OR7E91P, IL1B, BRIP1, MICU1, NKG7, PRDX3, MBLAC1, GATB, MIR4677, KEAP1, DNAH11,
MIR4264, LGALS1, GAS2L2, FIRRM, NDST3, PLCL1, MSANTD2, MRPS22, MTNR1B, ACSL4, ANKRD6, NFIL3, NDUFAF3, SESN2, ACADM, PHOSPHO2-KLHL23, MIR376B, MT1B, MFAP3L, AKR1B1, POSTN, PIK3R5, HDAC7, PRKAG2, MRPS15,
C8orf44, IL17RE, DRG2, LRRC66, FBXL22, PNRC1, NDFIP2, SLC16A6, MLF2, ABLIM3, DHRS4L1, HELZ2, LOC100506274, ADAMTS12, CHD1, DAO, NOS3, IMPACT, SENP2, AKR1C4, OR5B21, MXD1, DISC1, PRKCI, NCR1,
ALDH1L2, GLRX2, KBTBD4, RNF181, PLEKHH1, CFAP65, OR9A4, CCDC134, FOXN2, GOSR1, APOM, CTTN, BRIX1, LRWD1, SLC7A6, FXN, CLNS1A, TAFA2, SAMD1, MAGEF1, BCL2, PZP2P, GPX1, MRPL42, CABLES2,
AJAP1, LOC100131496, SLC24A5, LOC729970, REEP6, BNIP3L, SLC9A2, CCDC15, LINC00339, BABAM1, C19orf44, HSF2, PTK2, ADAM17, ASCL2, ARK2N, MPHOSPH10, CCDC9, FGF21, CLIC3, MYOF, PTK6, FAM171B, SNHG14, IRAK1,
UQCC4, CALCRL, DNAAF3, HNRNPA3, ADAM10, MFSD6, MIR3926-1, DEFB134, PTRH1, CLIP1, BRD7, KIF4A, FANCC, SLC17A1, MAN2B1, EVI5L, SLC44A3, RECQL4, DRAM1, RFX5, DRG1, CASP2, HTRA1, PARD3B, JAG1,
DSC3, NELFA, PIGH, ACMSD, C4BPA, NGDN, MIR4761, PYY, CRY2, LINC02872, INE1, EML6, PLGRKT, RNF126, ARAF, SLC16A4, CAAP1, ENPP4, DDX20, MIR4797, ANKRD50, PTPRH, PPHLN1, PEX26, ATP1A1,
CD46, ATF5, MC3R, BHLHA9, MYO9A, RALA, JAZF1-AS1, GABPB1-IT1, OR5L2, CHAF1A, SERINC5, POP1, ARF6, CCNE2, PIN4, MCUB, CCDC28A, ENKUR, TEDC1, KIF6, NACC1, EFR3B, SPRING1, CADPS2, LCE3E,
EMC7, N4BP3, MIR658, CKLF-CMTM1, ANKRD26, MRPL32, GABRE, EEF1AKMT1, REPS1, CTNNBIP1, PPM1M, ACTC1, RHOQ, DYNLRB1, FBXL19, HYAL2, SLC4A7, PTEN, KRTAP21-3, EID1, SLC2A4, LOC100499484, FGF7, ITIH4, HNRNPDL,
CCNA2, ADI1, ABCA5, DCTPP1, HSPA5, CIRSR, PHC1, NET1, RHCG, IRF1, MIR574, GOLIM4, LOC644961, FNTB, SFRP2, FAM167B, MAGEE2, CMTM4, NPY1R, KLHL3, PALM3, LHFPL3, PRCP, SFPQ, PHKG2,
GRAMD2A, NXPE3, OR2T4, COL6A1, BCKDHA, GALM, MIR4526, MIR2355, NIT2, MAP2K2, LOC200726, GYG1, LOC145783, CPXM1, RAB39B, HAX1, NBEAL2, KIF20A, RPL7L1, EGF, CEP104, EXOC4, EIF1AD, LRRC1, FAM13B,
PARVB, FN1, PBOV1, FHL2, AKAP7, CD55, FXR1, PTPRR, FST, GPR88, DCUN1D2, ACTRT3, MYL6B, GH1, NEIL2, GPAM, KHDC1L, IL20RA, HOPX, LOC645513, FGF2, NDUFA9, CAPS2, IL17RC, HDDC2,
IDH1, PDXK, MIR760, EXOC6B, DIPK2A, CAPSL, MFHAS1, PHF20, C1orf56, MAP2K3, FMNL2, AEBP2, GAS5, MRPS12, CHRAC1, ERCC2, CACUL1, CHGB, HSP90AA1, RPL14, NT5C2, CYP2J2, FREM2, ATP5IF1, CFAP52,
SAYSD1, MIR4754, NFATC4, MSX2, FGF13, HAL, GRB2, SCARNA1, MIR4480, ALG8, LATS2, RNF149, MIR4457, FGL2, CHCHD5, EIF4G2, OR51A2, POLR3K, ENTPD7, GRAMD1C, C9orf72, CYRIA, MIOS, CTDSPL2, SNHG28,
MTTP, GIMAP2, AMER2, NATD1, NRDE2, MIR4785, MAP2K7, AP2B1, EWSR1, MED14, SEZ6, LPAR3, IPCEF1, BMAL2, BAK1, RFT1, LMNTD1, SAMD4B, BCAS3, GON4L, CHTF8, ABL2, DGUOK, APBB2, FLRT2,
COX19, OXCT1, AMIGO2, CYB5B, PPARA, EEF1E1, RAB35, KCTD20, POLA1, PTPA, PDE4DIP, AQP10, HPS5, MIGA1, KCNMB4, PLP2, LRRN4CL, RAP1B, NME9, MIR196B, SERPINB1, ICAM1, BUB1B, KDM2B, PPM1L,
RICTOR, CMC1, PSMC1, EDA2R, HNRNPA2B1, DCBLD2, NUCKS1, REL, RNU6ATAC, MAPRE2, MUC4, POLR3D, GPBP1, LILRB1, AP2A2, ETV2, IQCB1, CSRP3, MIR3115, MYCBPAP, FGF9, CRELD1, RAI14, RNU12, DHDH,
OVGP1, POU2F1, GHITM, SCD, KYAT1, PACRG, HSP90B1, CCDC69, KIAA1217, PARP8, NHEG1, DRC7, RPS6KC1, EMSY, CSRP1, CKB, DEFB135, RPL36A-HNRNPH2, IQGAP2, ARL2-SNX15, NMRAL2P, CLP1, RPLP1, DNAJC25-GNG10, NOPCHAP1,
IRX4, PAQR4, MIRLET7C, PDGFC, POLD1, CTSS, ARHGAP1, FOXA3, LLPH, JPX, HMMR, MIR3074, IFT27, ALG6, DNAJC9-AS1, ABHD3, ARPC5L, OR5D16, DTWD2, NTNG1, SINHCAF, KCNJ4, RAN, LOC100506071, PABPC1,
NLN, MFSD8, MIR3925, MIR610, ISX, CHPT1, ADGRG5, MON2, C17orf75, IL12B, RDX, MKNK1, KIFAP3, AIG1, PNPLA6, MIR501, PRKCSH, HIP1R, GEMIN8, PCDHA5, ATP6V1G1, SHC3, ERCC3, GRAMD2B, RRS1,
CDC42BPB, ANKRD18A, ARHGEF1, KCNH1, GDPGP1, BPNT1, BEST1, INVS, OXA1L, ATR, LY75, MIR4439, ITGB1, LOC100288842, HSF1, IL32, RNF10, MIR502, OR10S1, PRR23A, DDHD2, ABCC9, MFAP4, HNRNPA1L2, GBP5,
LOC728175, SH3BP1, DPM3, CAST, RSAD2, ANXA11, NHERF1, ATF7IP, RESF1, KIAA1191, CAMKMT, MED20, RPRD2, ISCA2, PTRH2, CCDC57, CMTM3, RAB40B, RPGRIP1L, PATL1, SAR1B, RPP38-DT, LOC729739, ATP6AP1, RNF138P1,
CYP4F11, SCO1, CDPF1, SELENOP, CCN3, PPT1, HCAR1, RP9P, EFCAB12, PARP16, RRN3P3, MIR4292, OSER1, MED13, C14orf93, LY9, PSMB10, NCBP3, EPM2AIP1, H3C4, MAP7, MIR620, MIR4678, PPAT, MIR3648-1,
PAPOLA, RNF4, RPS15, LCMT1, GPR22, OR51E2, APH1B, ELFN2, FARSA, FUNDC2, FANCI, LOC100507053, MBTPS2, FUT2BP, ACTL10, OR51E1, DTX3L, NUF2, DNMT1, MGC45800, ABCC4, IL7R, C12orf42, PDCL3, SLC6A12,
FLG, LINC00421, FOXA1, NKAPP1, HAS1, NABP1, CXCL17, PROX1, DMXL2, CTNNAL1, LYRM7, EP300, MRPL47, PTX3, FAM43A, OGA, CCNB2, ITPKC, B3GALT6, ZFTRAF1, NAGLU, IFNGR1, SEMA6A, ALS2, MRPL14,
RPL7, MAN1A1, POLR2J4, LINC03042, CRNDE, PSMA7, FBXW9, LOC441204, MIR98, SACK1B, EMC6, COBL, PNKD, DCBLD1, RAB5B, OR6K3, CTAGE7P, GCLM, MARCHF3, CABCOCO1, ACBD5, SERPINA3, FAM162A, FBXO3, CAB39L,
RNF41, PCGF2, GCHFR, LRRC8C-DT, GNG2, FAM168B, DAPL1, CD37, DYRK3, COL16A1, BAZ1B, GPR68, POLR3E, GATA3, LMAN2L, ATG10, GPR82, BRINP3, QPCT, PRR14L, CEP63, PON2, DIRC1, MTRR, BAD,
GNB4, SERGEF, CHTOP, N4BP2L2, PIGT, SCGB1C1, MON1B, USF3, BAG5, ARMC9, ID4, ASF1A, SLC26A11, COA8, CECR3, ACTR8, RMI2, PLAAT2, OR5M1, MED7, PPP4R2, PNPLA3, IMPDH1, SCAMP4, EZR,
ITPR1, RAG2, ETV7, DEAF1, KIF22, CFAP58, ORC4, MAPK1IP1L, GGA3, ABCA13, EFNA5, FGF18, IFIT3, ALKBH7, ITPK1-AS1, MIPEP, PPCDC, H2BC14, FGL1, CHST7, FNBP1L, PCDHGB2, MDFI, RAMP1, IL1R2,
B3GNT7, MYEOV, RAP2A, PMCH, CARD16, PA2G4, KLRC4, ROBO4, C9orf163, MMP19, MTERF4, MIR627, KLRC4-KLRK1, CBFA2T3, PRG4, DNAAF5, EFCAB13, NFRKB, H3-3A, MPPE1, CD83, LOC400620, KRTAP19-7, BLM, DYM,
ORC2, ANKS6, OR11G2, PLCE1, NPY6RP, LINC00242, EGR1, ARHGEF26, PITX3, BACE2, APOO, CENPQ, SDC4, FFAR1, MSRB3, EIF4A2, MIR4449, PPP4R1, PSENEN, METTL9, ORC6, APOLD1, SLC12A5, RPS27L, EPDR1,
MLPH, CALM3, LGALS3BP, PALD1, LOC648987, CARD8, RAET1E, C21orf58, DNAJC19, ABCC10, MIR3609, MIR4260, CAV1, LINC00526, DUSP23, NSUN4, BOD1L1, DENND2D, LOC389247, AXDND1, C2CD5, MIR345, NPRL3, KIF23, NFKBIE,
FOXK2, PRELID2, EPHB2, DDX23, PIK3R2, REG4, CLRN1-AS1, ATP5MG, PPP1R26, RALGAPA2, ERBB2, FADS3, MIR3610, ANKS1A, LBH, FLJ42102, PPP1R15B, KCNQ5, HOTAIRM1, CHI3L2, MICALL1, ADGRG1, MMP11, SLC25A30, IGSF8,
CCL23, C1QBP, ARMH1, ATG4B, BCKDHB, IGF2R, RAP2B, LPCAT4, QSER1, MAK, KCNA7, IGF1, BRD9, CDC25B, BAHCC1, BRINP2, ATP8B2, NOL6, POLE2, HBEGF, NFE2L3, PDE8B, RPS7, GAB2, ADAMTS9-AS2,
SANBR, CEP83, LOC646813, LRRFIP2, ARID2, CASP8AP2, PROB1, APIP, PPP1R3D, PPP1R13L, LINC00309, FMN1, HSPB2, PRPF38B, AIMP2, ATP5F1E, NOCT, ENGASE, CTSO, CSRNP1, TENT4B, CLDN8, MYNN, MIR611, NBN,
G3BP1, FCRLA, RNASEH2B, DEPDC1, LPCAT3, CAB39, CEP170B, CSTF2, NABP2, FBH1, MPC1, NHSL3, PYGO2, COQ7, RLF, IGFL4, GTF3A, ANKUB1, ADK, ASS1, ANKRD13A, MIR3173, GPAA1, FOXN4, AP4B1,
NEK10, MRPL9, EDN2, GFM1, LOC100505549, CXCR2, C20orf204, PDE3A, B3GLCT, ABRACL, GNPAT, ATXN1, LOC728084, FCRLB, BCO1, GALNT6, DHX40, MIR376A2, H2BC9, FEM1A, CDK1, LOC100506122, JMJD6, IER3IP1, LRP12,
NUDCD3, ELAVL3, SERTAD2, NR2F6, BORCS8-MEF2B, GPC6, FAM177A1, MATR3, RUNX2, MIR24-2, MDC1, PSPH, HSD3B7, CRKL, FAM201A, FFAR3, MIR3678, PITPNM3, MAPK13, FSHB, LPAR4, OXGR1, PMAIP1, EDC3, BTF3P11,
FAM110A, LOC284578, HAVCR2, LOC148413, KIAA0319L, RSRC2, DENND5B, MIR651, GABARAPL1, FYB1, DHRS13, PDLIM5, STYXL2, ACE2, E2F6, ACP3, H4C16, BAMBI, ARHGEF26-AS1, CST6, GLG1, ATF4, SYNE3, FKBP1B, ACTR1B,
LOC100131047, FAM227B, CDC40, BBS1, FSCN1, ARL8A, MIR4756, RHBDF2, PDHB, FBXW7, KLF5, IMMP2L, PRSS42P, MIR22HG, PLA2G4A, FBXL17, ASAP1-IT1, EXOSC9, CCDC91, ETNK2, ACAD11, PLEKHG1, NGRN, ARSK, RBM28,
GCG, CUEDC2, PJA2, MCPH1, KIF5B, GPAT4, PLA1A, KRTAP1-3, FHAD1, RUFY2, HPCAL1, DOK7, C16orf95, RPL36, BNIP1, SH3D19, PACRGL, DNAJC7, CNMD, NEGR1, C1RL, CSN1S2AP, CSE1L, ERAP2, HIRA,
CDR2, CYP51A1, NIBAN2, LOC339803, PRSS53, FIZ1, FAM32A, MIDN, MIR141, KHDRBS3, LRRD1, ASGR1, ATL1, SLC41A1, GFOD1, MIR455, ERI3, LSM11, RHOH, IL4, TOGARAM1, MRPL18, PSMC5, PSMA5, PTPDC1,
SERAC1, CISD1, DDX46, BMS1, MIR3117, ASCL3, ADRA2C, LRRC49, C5orf34, KLHL32, ANKRD13C-DT, CENPM, CCNL1, MIR148A, KLHL18, CLCA4, FAM50B, CDC14B, FZD2, MBNL3, ID1, FAM177B, MRPS25, CHMP1A, HTATSF1,
NDUFA13, HIPK1, CDK16, CDH17, BRWD1-AS1, RELL1, OR9Q1, F8, NMI, CDKL1, MIER1, POLR2F, CNOT4, ARHGEF16, EDNRA, PPFIBP2, MIR4255, MTA2, ESCO1, C3AR1, LASP1, ACY3, GEMIN2, FAM9A, CDH16

Link: http://www.ncbi.nlm.nih.gov/gene/6774
